histone H3K18ac reader activity
Bos taurus, Gene Ontology annotations

A histone reader that recognizes a histone H3 acetylated at lysine 18.

Identifier: GO:0140044
Parent terms: is a histone H3 reader activity
Aspect: molecular function
Evidence codes: IEA electronic annotation

Genes annotated directly (2):
- MLLT3 (MLLT3 super elongation complex subunit): enables, IEA
- YEATS4 (YEATS domain containing 4): enables, IEA
